Organism: Homo sapiens
Source: Enrichr library DisGeNET
Set type: genes associated with a disease
Resource: https://www.disgenet.org

Genes (15):
- ADRA2A (adrenoceptor alpha 2A)
- CCKBR (cholecystokinin B receptor)
- DNMT3B (DNA methyltransferase 3 beta)
- ESR2 (estrogen receptor 2)
- HCN1 (hyperpolarization activated cyclic nucleotide gated potassium channel 1)
- HDAC2 (histone deacetylase 2)
- HTR1A (5-hydroxytryptamine receptor 1A)
- HTR1B (5-hydroxytryptamine receptor 1B)
- HTR2C (5-hydroxytryptamine receptor 2C)
- HTR7 (5-hydroxytryptamine receptor 7)
- KDM3B (lysine demethylase 3B)
- L1CAM (L1 cell adhesion molecule)
- NCOR1 (nuclear receptor corepressor 1)
- NPY1R (neuropeptide Y receptor Y1)
- SLC6A4 (solute carrier family 6 member 4)

Set: Other anxiety states
